# increased insulin secretion

Organism: Mus musculus (genes given as human orthologs)
Source: Harmonizome dataset MPO Gene-Phenotype Associations
Set type: phenotype
Association: gene-phenotype associations from phenotyping studies of knockout mice
Measurement: association by various assays depending on phenotype

greater production or release of this hormone secreted by beta cells of the pancreas, that promotes glucose utilization, protein synthesis, and the formation and storage of neutral lipids (Mammalian Phenotype Ontology, MP_0003058)

Genes (32):
- ABCC8 (ATP binding cassette subfamily C member 8)
- ACE (angiotensin I converting enzyme)
- AQP7 (aquaporin 7)
- ATF4 (activating transcription factor 4)
- ATXN2 (ataxin 2)
- CCDC80 (coiled-coil domain containing 80)
- CEACAM1 (CEA cell adhesion molecule 1)
- DPP4 (dipeptidyl peptidase 4)
- GHRL (ghrelin and obestatin prepropeptide)
- GNAO1 (G protein subunit alpha o1)
- HADH (hydroxyacyl-CoA dehydrogenase)
- HPRT1 (hypoxanthine phosphoribosyltransferase 1)
- INSR (insulin receptor)
- IRS2 (insulin receptor substrate 2)
- KCNB1 (potassium voltage-gated channel subfamily B member 1)
- KCNJ11 (potassium inwardly rectifying channel subfamily J member 11)
- LEP (leptin)
- LEPR (leptin receptor)
- MAPK13 (mitogen-activated protein kinase 13)
- MIR184 (microRNA 184)
- MIR375 (microRNA 375)
- OPRM1 (opioid receptor mu 1)
- PDE3B (phosphodiesterase 3B)
- PGR (progesterone receptor)
- PIK3CB (phosphatidylinositol-4,5-bisphosphate 3-kinase catalytic subunit beta)
- SIRT1 (sirtuin 1)
- SLC2A4 (solute carrier family 2 member 4)
- SLC8A1 (solute carrier family 8 member A1)
- SSTR5 (somatostatin receptor 5)
- SYTL4 (synaptotagmin like 4)
- THRA (thyroid hormone receptor alpha)
- TLR2 (toll like receptor 2)

Link: http://www.informatics.jax.org/searches/Phat.cgi?id=MP:0003058
